# protein autophosphorylation (GO:0046777)

Organism: Rattus norvegicus
Source: miEAA, GO Annotations indirect mature

microRNAs (20):
- rno-miR-34a-5p
- rno-miR-17-5p
- rno-miR-187-3p
- rno-miR-30c-5p
- rno-miR-143-3p
- rno-miR-24-3p
- rno-miR-378a-3p
- rno-miR-145-5p
- rno-miR-1-3p
- rno-miR-214-3p
- rno-miR-350
- rno-let-7a-5p
- rno-miR-93-5p
- rno-miR-320-3p
- rno-miR-181d-3p
- rno-miR-542-3p
- rno-miR-9a-5p
- rno-miR-193b-3p
- rno-miR-34a-3p
- rno-miR-146a-5p
